GO term: RNA polymerase binding
Species: Aspergillus nidulans FGSC A4
Database: Gene Ontology annotations
Description: Binding to an RNA polymerase molecule or complex.
Identifier: GO:0070063
Parent terms: is a enzyme binding
Child terms with annotated genes: RNA polymerase core enzyme binding (14)
Aspect: molecular function
Evidence codes: IEA electronic annotation

Genes annotated directly (1):
- ANIA_01758 (FF domain protein): enables, IEA

Further genes annotated to more specific terms (14):
ANIA_05124, ANIA_07681, ANIA_05498, ANIA_04861, ANIA_11131, ANIA_05910, ANIA_01369, ANIA_04570, ANIA_11128, ANIA_04928, ANIA_05894, ANIA_05980, ANIA_02049, spt4
